Organism: Xenopus tropicalis
Source: Alliance of Genome Resources disease annotations
Evidence codes: IEA electronic annotation

Associated genes (1):
- dnai2 (dynein axonemal intermediate chain 2): implicated via orthology, IEA based on DNAI2 (Hsa)

Disease: primary ciliary dyskinesia 9
A primary ciliary dyskinesia that is characterized by autosomal recessive inheritance with outer dynein arm defect, neonatal respiratory distress, sinusitis, otitis, bronchiectasis, and variable occurence of laterality defects and has material basis in homozygous mutation in the DNAI2 gene on chromosome 17q25.
Identifier: DOID:0110622
Synonyms: CILD9; DNAI2-RELATED CONDITION; primary ciliary dyskinesia 9, with or without situs inversus
Parent terms: is a primary ciliary dyskinesia
